Organism: Homo sapiens
Source: GenCC gene-disease validity submissions

Genes (1):
- COL2A1 (collagen type II alpha 1 chain): definitive (autosomal dominant, Ambry Genetics); strong (autosomal dominant, Labcorp Genetics (formerly Invitae)) PMID:8024616 PMID:8244341; supportive (autosomal dominant, Orphanet) PMID:17726487

Disease: spondyloepiphyseal dysplasia with metatarsal shortening
Identifier: MONDO:0012206
